Organism: Homo sapiens
Source: ChEA3 tissue library, skin
Content: genes co-expressed with the factor in samples of this tissue

Co-expressed genes (300):
RP11-350E12.4, LIPI, AC009784.4, BCRP6, ZNF807P, RP11-180P8.5, CTD-3233P19.7, RPL21P3, MAP2K6, TCEAL2, TCAF2P1, SLC16A8, GARIN5A, AC069282.6, AP000350.6, RP11-377D9.1, ANKRD36P1, RP11-348A7.1, RP11-758G22.2, RP11-557B9.1, TPTE2P4, RRM2P2, RP11-4K3__A.3, RP4-614C10.1, NPFF,
EI24P1, RP11-142L1.3, SUMO2P19, RP11-427P5.3, RP11-331H13.1, CTC-308K20.4, WNT8B, ZNF799, SSU72P1, SRP68P1, BCRP4, KB-1517D11.2, SKP1P1, SAP18P1, ZMAT4, RP11-93K22.1, BHMT, HSPE1P27, NBPF13P, DPH3P1, CDCA4P1, ENO1P3, ZNF582, ATP5PBP4, RP11-615J4.4,
CTD-2593A12.4, SLC38A4, GOLGA8S, GAPDHP62, RP5-1028K7.3, HMGN2P36, IGSF23, OR10A4, AQP11, VMA21, RP11-178C3.1, AASDH, GJB7, HINT1P2, AFG2B, RP11-692C23.1, CCT6P4, RP11-798G7.4, SNRPGP3, AE000660.4, RP11-995C19.2, AC006486.9, RP11-215A19.2, TAS2R31, ZP1,
COX6CP3, MRPL2P1, AC003006.7, RP11-10G15.4, CTD-2555K7.1, BBS12, RP11-453D16.2, CH17-262O2.1, RP11-752G15.4, RYK, TDGP1, RP11-266E8.2, RRN3P2, BTF3P14, RBMX2P1, USPL1, RP11-76N22.1, SLC25A21, CTD-2027I19.2, TRPC4, CTD-2538A21.1, VCF1, ZNF17, RP11-577H5.1, RBPMSLP,
PIANP, HMGB1P15, AK6P2, HECTD2, ARMS2, MTCL1P1, GARS1P1, RP11-467L19.11, NPM1P28, TPMTP4, SRP68P3, BLOC1S3, RP11-536L3.4, TSPYL6, TPMTP1, RPL12P36, GAPDHP15, RP11-974F13.1, ZNF610, DYNLL1P6, LSM3P4, ACP4, PKD1L3, RP11-1223D19.1, TEX30,
STARD6, RP11-56B16.2, RP11-342F17.2, HNRNPCL4, BNC2, WDR53, INHA, RP5-961K14.1, GNG3, RP11-155G14.5, TUBB8P3, PRPS2, CHCHD3, ATG16L1, RP11-734C14.2, NHP2P1, GCDH, GSTP1P1, RP4-675G8.3, EAPP, LYSMD1, XXBAC-BCX360G3.2, XXBAC-BPG554J19.2, CHAC2, AC017035.2,
RPL7AP12, RP11-621H8.2, MSANTD2, C22orf42, XXBAC-BPG541D20.6, NPM1P36, AC138744.2, NMD3P1, VPS41, MRPL35P4, TIMCCP1, C8orf48, YWHAQP6, RPS11P1, RP11-124G5.1, LINC00431, SLC37A4, AC105402.2, GLYCTK, SETP6, RP11-47F1.1, RP11-673D15.8, ZBTB26, RP1-228P16.1, SMPD4P2,
BARD1, PRDX2P4, SHISA2, TAS2R43, RP11-407P15.1, KNOP1P4, SUMO2P14, SOCS2P1, FANCL, TPMT, RP11-613M10.9, RPL30P15, SMARCE1P4, FMO6P, RBL1, PLN, SLF1, RPL23AP96, RPL7L1P10, PHB1P15, BMP3, GOLGA8H, MTERF1, RP11-510I6.2, PHKA2,
TIMP3, RP11-526D8.7, OR10Y1P, BMS1P12, FAM90A11, SULT1C4, RP11-432B6.1, GTF2B, AC093166.1, RBM4B, CNGB3, TRIM68, CTC-235G5.2, GPATCH3, RP11-401E9.3, OMA1, RP11-365D23.2, BUB3P1, AC090453.1, OR2A14, NPIPA2, FANCM, CCNE2, ACTG1P1, ESCO2,
METTL8P1, RP11-586K12.13, CBX5, EBI3, RP11-447G11.1, RP11-737F10.1, AC006077.4, RP11-371E8.4, ZNF350, KRT18P41, PLCL2, CPNE3, KRT18P28, PIWIL2, KPNA1, ABCA9, ZNF343, DYNLT5, SLC30A4, IGSF5, RP11-297L17.6, RP11-719N22.1, UFL1, SRP54, TTC21B,
RP11-959F10.5, STPG4, SLC25A53, RPS10P14, MDM2, UTP15, MTCL1, RP11-573G6.2, MPHOSPH9, RP11-8H2.1, RP11-295P9.2, RP11-626I20.1, ZNF776, RPSAP16, GTF2IP5, RP11-7F18.1, RP11-193E15.4, FASTKD3, RP11-599B13.8, HMGN2P25, C10orf88, AC003002.6, MED28P8, RP11-466C23.5, AC007790.4,
EXOSC5, RAC1P2, RP11-449H3.1, SMARCE1P3, GLYATL1P2, RP11-52I18.1, TRMT11, RRM2, RP11-405A12.1, RP11-203I2.2, DDIT4L, CUL2, STN1, SMG8, PIWIL4, AC007386.3, RFC4, BEST4, NSL1, LDB2, RPL12P16, HSPA14, RPL23AP7, RP11-613C6.4, LA16C-60G3.8

Transcription factor: ZNF443 (zinc finger protein 443)
